# Toll signaling pathway

Organism: Mus musculus
Source: Gene Ontology annotations
Aspect: biological process
Evidence codes: IBA biological aspect of ancestor; IEA electronic annotation; ISO sequence orthology

The series of molecular signals initiated by an extracellular ligand binding to the receptor Toll on the surface of a target cell, and ending with the regulation of a downstream cellular process, e.g. transcription.

Genes annotated directly (3):
- Traf3 (TNF receptor-associated factor 3): involved in, IEA
- Palm3 (paralemmin 3): involved in, IBA; ISO
- Myd88 (myeloid differentiation primary response gene 88): involved in, IBA; ISO; IEA

Genes annotated directly: involved in, IBA (4):
- Irak3 (interleukin-1 receptor-associated kinase 3)
- Irak1 (interleukin-1 receptor-associated kinase 1)
- Irak4 (interleukin-1 receptor-associated kinase 4)
- Irak2 (interleukin-1 receptor-associated kinase 2)

Identifier: GO:0008063
Synonyms: Tl signaling pathway; Tl signalling pathway; Toll signalling pathway
Parent terms: is a cell surface receptor signaling pathway
